Organism: Mus musculus
Source: miEAA, GO Annotations indirect mature

microRNAs (15):
- mmu-miR-23a-3p
- mmu-miR-26a-5p
- mmu-miR-212-5p
- mmu-miR-24-3p
- mmu-miR-3112-5p
- mmu-miR-34c-5p
- mmu-miR-9-5p
- mmu-miR-3084-3p
- mmu-miR-34a-5p
- mmu-miR-1967
- mmu-miR-376b-3p
- mmu-miR-34b-5p
- mmu-miR-205-5p
- mmu-miR-712-5p
- mmu-miR-127-3p

microRNA set: negative regulation of type 2 immune response (GO:0002829)
